GO term: response to leptin
Species: Bos taurus
Database: Gene Ontology annotations
Description: Any process that results in a change in state or activity of a cell or an organism (in terms of movement, secretion, enzyme production, gene expression, etc.) as a result of a leptin stimulus. Leptin is a hormone manufactured primarily in the adipocytes of white adipose tissue, and the level of circulating leptin is directly proportional to the total amount of fat in the body. It plays a key role in regulating energy intake and energy expenditure, including appetite and metabolism].
Identifier: GO:0044321
Synonyms: response to leptin stimulus
Parent terms: is a response to hormone
Child terms with annotated genes: cellular response to leptin stimulus (10)
Aspect: biological process
Evidence codes: IBA biological aspect of ancestor; IEA electronic annotation; ISS sequence or structural similarity

Genes annotated directly (5):
- LEPR (leptin receptor): involved in, IEA
- LRP2 (LDL receptor related protein 2): involved in, IEA
- NR1D1 (nuclear receptor subfamily 1 group D member 1): involved in, ISS; IBA
- SIRT1 (sirtuin 1): involved in, IEA
- STAT3 (signal transducer and activator of transcription 3): involved in, IEA; ISS

Further genes annotated to more specific terms (7):
BBS2 BBS4 INHBB LEP MKKS NR4A3 PID1
